Organism: Homo sapiens
Source: Harmonizome dataset HMDB Metabolites of Enzymes
Set type: metabolite
Association: protein-metabolite associations by manual literature curation
Measurement: association by literature curation

Genes (34):
- APOA1 (apolipoprotein A1)
- APOA4 (apolipoprotein A4)
- APOA5 (apolipoprotein A5)
- APOB (apolipoprotein B)
- APOC3 (apolipoprotein C3)
- APOE (apolipoprotein E)
- CD36 (CD36 molecule (CD36 blood group))
- CEL (carboxyl ester lipase)
- CES1 (carboxylesterase 1)
- CETP (cholesteryl ester transfer protein)
- CPT1A (carnitine palmitoyltransferase 1A)
- CPT1B (carnitine palmitoyltransferase 1B)
- CPT2 (carnitine palmitoyltransferase 2)
- DGAT1 (diacylglycerol O-acyltransferase 1)
- DGAT2 (diacylglycerol O-acyltransferase 2)
- LIPA (lipase A, lysosomal acid type)
- LIPC (lipase C, hepatic type)
- LIPE (lipase E, hormone sensitive type)
- LIPF (lipase F, gastric type)
- LIPG (lipase G, endothelial type)
- LPL (lipoprotein lipase)
- MGLL (monoglyceride lipase)
- MOGAT1 (monoacylglycerol O-acyltransferase 1)
- MOGAT2 (monoacylglycerol O-acyltransferase 2)
- MOGAT3 (monoacylglycerol O-acyltransferase 3)
- MTTP (microsomal triglyceride transfer protein)
- P4HB (prolyl 4-hydroxylase subunit beta)
- PLB1 (phospholipase B1)
- PNLIP (pancreatic lipase)
- PNLIPRP1 (pancreatic lipase related protein 1)
- PNLIPRP2 (pancreatic lipase related protein 2 (gene/pseudogene))
- PNPLA3 (patatin like domain 3, 1-acylglycerol-3-phosphate O-acyltransferase)
- PNPLA4 (patatin like domain 4, phospholipase and triacylglycerol lipase)
- SLC27A1 (solute carrier family 27 member 1)

Gene set: TG(16:1(9Z)/20:4(8Z,11Z,14Z,17Z)/20:3(5Z,8Z,11Z))
Link: http://www.hmdb.ca/metabolites/HMDB48967
